# developmental and epileptic encephalopathy 101

Organism: Mus musculus
Source: Alliance of Genome Resources disease annotations
Evidence codes: IEA electronic annotation

A developmental and epileptic encephalopathy characterized by early infantile epileptic encephalopathy and severe global developmental delay that has material basis in homozygous mutation in the GRIN1 gene on chromosome 9q34.

Associated genes (1):
- Grin1 (glutamate receptor, ionotropic, NMDA1 (zeta 1)): implicated via orthology, IEA based on GRIN1 (Hsa), grin1b (Dre)

Identifier: DOID:0070387
Synonyms: DEE101; early infantile epileptic encephalopathy 101
Parent terms: is a autosomal recessive disease; is a developmental and epileptic encephalopathy
